meiotic recombination checkpoint signaling
Saccharomyces cerevisiae S288C, Gene Ontology annotations

A signaling process that contributes to a meiotic recombination checkpoint, that acts during late prophase I (pachytene) and prevents segregation of homologous chromosomes until recombination is completed, ensuring proper distribution of the genetic material to the gametes.

Identifier: GO:0051598
Synonyms: meiotic recombination checkpoint; pachytene checkpoint; signal transduction involved in meiotic recombination checkpoint
Parent terms: is a meiotic cell cycle checkpoint signaling; is a negative regulation of meiotic nuclear division
Aspect: biological process
Evidence codes: IBA biological aspect of ancestor; IDA direct assay; IEA electronic annotation; IGI genetic interaction; IMP mutant phenotype; NAS non-traceable author statement

Genes annotated directly (11):
- PSY2 (Psy2p): involved in, NAS PMID:16299494; IMP PMID:20951350
- MEK1 (serine/threonine protein kinase MEK1): involved in, IMP PMID:10848609
- DDC1 (Ddc1p): involved in, IMP PMID:11825877
- PSY4 (Psy4p): involved in, NAS PMID:16299494
- PPH3 (phosphoprotein phosphatase PP4 catalytic subunit PPH3): involved in, NAS PMID:16299494; IMP PMID:20951350
- FPR3 (peptidylprolyl isomerase FPR3): involved in, IDA PMID:16179256; IMP PMID:16179256
- PCH2 (Pch2p): involved in, IMP PMID:22072981; IBA
- SWE1 (tyrosine protein kinase SWE1): involved in, IGI with ZIP1 PMID:41927924
- HOP1 (Hop1p): involved in, IGI with RED1 PMID:10848609; IGI with MEK1 PMID:10848609; IEA; IBA
- RED1 (Red1p): involved in, IMP PMID:10848609
- DOT1 (histone methyltransferase DOT1): involved in, IGI with DMC1 PMID:11029058; IGI with ZIP1 PMID:11029058

Complexes and other annotated entities (1):
- Histone H2A phosphatase complex: involved in, NAS PMID:16299494
